# negative regulation of mitochondrial DNA replication

Organism: Gallus gallus
Source: Gene Ontology annotations
Aspect: biological process
Evidence codes: IEA electronic annotation

Any process that decreases the rate, frequency or extent of the process in which new strands of DNA are synthesized in the mitochondrion.

Genes annotated directly (1):
- LIG3 (DNA ligase 3): involved in, IEA

Identifier: GO:0090298
Parent terms: is a regulation of mitochondrial DNA replication; is a negative regulation of mitochondrial DNA metabolic process; is a negative regulation of DNA-templated DNA replication
Regulates: negatively regulates mitochondrial DNA replication
